adrenergic receptor binding
Rattus norvegicus, Gene Ontology annotations

Binding to an adrenergic receptor.

Identifier: GO:0031690
Parent terms: is a G protein-coupled receptor binding
Child terms with annotated genes: alpha-1A adrenergic receptor binding (2); alpha-1B adrenergic receptor binding (3); alpha-2A adrenergic receptor binding (4); alpha-2B adrenergic receptor binding (1); alpha-2C adrenergic receptor binding (2); beta-1 adrenergic receptor binding (4); beta-2 adrenergic receptor binding (10); beta-3 adrenergic receptor binding (2)
Aspect: molecular function
Evidence codes: IDA direct assay

Genes annotated directly (1):
- C1qbp (complement C1q binding protein): enables, IDA PMID:10409668

Further genes annotated to more specific terms (22):
Adra2a, Adra2c, Adrb1, Adrb3, Akap5, Aplp1, Arrb1, Arrb2, Arrdc3, Bdkrb2, Dlg4, Gnas, Gria1, Magi2, Nedd4, Nherf1, Pde4d, Ppp2ca, Prkar2a, Rapgef2, Sh3gl1, Uchl1
